Organism: Gallus gallus
Source: miRDB v6.0
Method: targets predicted by MirTarget, scored from 50 to 100; a score above 80 is most likely real

Predicted targets, score 80 to 90 (13):
- ARRDC3 (arrestin domain containing 3)
- CFL2 (cofilin 2)
- GNS (glucosamine (N-acetyl)-6-sulfatase)
- H1-0 (H1.0 H5 linker histone)
- LAMA4 (laminin subunit alpha 4)
- LMX1A (LIM homeobox transcription factor 1, alpha)
- LRP2 (LDL receptor related protein 2)
- RAB33B (RAB33B, member RAS oncogene family)
- RAPGEF1 (Rap guanine nucleotide exchange factor 1)
- SELENOK (selenoprotein K)
- SEPTIN6 (septin 6)
- TTBK2 (tau tubulin kinase 2)
- UAP1 (UDP-N-acetylglucosamine pyrophosphorylase 1)

Predicted targets, score 90 to 100 (7):
CBP8B2D, CBP8B2B, NOTCH1, SCARI85, CBP8B2E, EGFLAM, CBP8B2C

Transcript models since retired from RefSeq, score 80 or more (12):
- XM_004936508
- XM_004942764
- XM_015279742
- XM_015279744
- XM_015279745
- XM_015279746
- XM_015279747
- XM_015279748
- XM_015279749
- XM_015279750
- XM_015279751
- XM_015279752

microRNA: gga-miR-1616
